allatostatin C neuron
Drosophila melanogaster, Alliance of Genome Resources curated wild-type expression

Any neuron (FBbt:00005106) that is capable of some peptide hormone secretion (GO:0030072) and expresses AstC (FBgn0032336).

Identifier: FBbt:00048165
Synonyms: AstC neuron
Parent terms: is a peptidergic neuron; is a neurosecretory neuron
Child terms with annotated genes: DN2 neuron (13); adult LP neuron (8); allatostatin C DN3 neuron (1); adult fruitless pMP2 neuron (1); larval A1-A4 CCAP neuron (7)

Genes expressed here (1):
- AstC (Allatostatin C): (adult stage, in situ reporter) PMID:35181671; (adult stage, in situ reporter) PMID:35176227

Further genes annotated to more specific terms (23):
AstA, Burs, CCAP, Clk, cry, cwo, cyc, dac, FMRFa, fru, Mad, Mef2, Mip, Pburs, Pdfr, Pdp1, per, qsm, RapGAP1, tim, TrpA1, VGlut, wake
